Organism: Homo sapiens
Source: Rat Genome Database disease ontology annotations
Evidence codes: EXP inferred from experiment; IAGP association of genotype and phenotype; ISS sequence or structural similarity

Genes annotated directly (1):
- CNGA3 (cyclic nucleotide gated channel subunit alpha 3): EXP from CTD; IAGP from ClinVar; IAGP from OMIM; 15 more

Disease: achromatopsia 2
An achromatopsia that has material basis in homozygous or compound heterozygous mutation in the CNGA3 gene on chromosome 2q11.
Identifier: DOID:0110007
Synonyms: ACHM2; CNGA3-RELATED RETINOPATHY; RMCH2; Rod monochromacy 2; Rod monochromatism 2; total color blindness
Parent terms: is a autosomal recessive disease; is a achromatopsia
